pulmonary artery morphogenesis
Rattus norvegicus, Gene Ontology annotations

The process in which the anatomical structures of the pulmonary artery are generated and organized. The pulmonary artery is the artery that carries blood from the heart to the lungs.

Identifier: GO:0061156
Parent terms: is a artery morphogenesis
Aspect: biological process
Evidence codes: IEA electronic annotation; ISO sequence orthology; ISS sequence or structural similarity

Genes annotated directly (5):
- Cited2 (Cbp/p300 interacting transactivator with ED-rich tail 2): acts upstream of or within, ISO
- Hey2 (hes-related family bHLH transcription factor with YRPW motif 2): involved in, IEA; ISO
- Jag1 (jagged canonical Notch ligand 1): involved in, ISO
- Lrp2 (LDL receptor related protein 2): involved in, ISS; ISO
- Stra6 (signaling receptor and transporter of retinol STRA6): involved in, ISO
